Flavin biosynthesis
Mus musculus, PANTHER Pathway, Enrichment Map gene sets

Identifier: P02741
Note: members projected from human orthologs

Genes (2):
Flad1, Rfk
